Organism: Caenorhabditis elegans
Source: WormEnrichr library Coexpression Predicted GO Biological Process 2018
Set type: genes predicted for the term from their co-expression with genes already linked to it

Genes (163):
prdh-1 F56F10.1 pqm-1 K05B2.4 gta-1 vha-16 slc-36.2 swt-1 ZC190.4 apm-1 sek-4 R09F10.1 hgo-1 lonp-2 Y32F6B.1 pmt-1 vha-6 acdh-10 soc-2 aqp-7 ftn-2 cysl-1 cgt-1 pah-1 prx-5
mlc-1 trak-1 bcat-1 nhr-80 C38H2.2 abhd-3.1 gpa-12 ctsa-3.1 C26C6.9 ech-8 Y70G10A.3 fshr-1 kmo-1 ctl-1 got-1.2 ppm-2 dhcr-24 asg-2 mans-2 zipt-13 mdh-1 Y7A5A.1 gpd-2 gpd-3 prx-6
inx-16 prx-11 sgk-1 pgp-3 cyp-33C7 acox-1.6 prx-13 hacl-1 smp-2 acox-3 Y32F6A.4 ech-4 apy-1 pept-1 fbl-1 acox-1.4 kynu-1 nkb-3 gob-1 cpz-2 nhx-2 C26B9.5 B0303.11 F25E2.3 C14H10.3
nekl-3 atf-4 sma-5 C18B2.5 decr-1.1 cdr-2 maoc-1 gst-10 act-5 gpa-17 daf-22 gcp-2.1 bar-1 dpy-31 kgb-1 vha-4 Y105C5A.24 K07E3.4 nspg-6 gst-42 alp-1 pbo-4 adt-2 AC3.5 strt-10
ets-9 snf-3 ZK550.6 dpyd-1 cpt-5 cth-1 cdf-2 haf-9 Y51A2D.13 F35C8.5 asb-2 csq-1 Y38F2AR.12 mecr-2 bre-1 pcp-3 sulp-8 nhr-8 dhp-1 pcp-1 tdo-2 mxl-3 C45E5.1 R07E3.1 vha-1
ets-4 slc-25A10 R11F4.1 dhs-28 R102.4 Y47G6A.5 ncr-1 C17C3.1 abt-4 haf-4 cpt-2 sma-10 gas-1 gsnl-1 dif-1 cnnm-2 B0395.3 tatn-1 vha-20 zipt-2.1 catp-7 hpd-1 gba-1 D2021.4 F09E5.3
bas-1 ctsa-2 ctl-2 gpdh-2 lfe-2 vha-5 nhr-69 Y87G2A.2 tmem-135 pyk-2 acox-1.1 acl-7 fbp-1

Gene set: coenzyme metabolic process (GO:0006732)
